positive regulation of interleukin-17 production
Danio rerio, Gene Ontology annotations

Any process that activates or increases the frequency, rate, or extent of production of any member of the interleukin-17 family of cytokines.

Identifier: GO:0032740
Synonyms: positive regulation of CTLA-8 production; positive regulation of Cytotoxic T-lymphocyte-associated antigen 8 production; positive regulation of IL-17 production; up regulation of interleukin-17 production; up-regulation of interleukin-17 production; upregulation of interleukin-17 production
Parent terms: is a positive regulation of cytokine production; is a regulation of interleukin-17 production
Regulates: positively regulates interleukin-17 production
Aspect: biological process
Evidence codes: ISS sequence or structural similarity

Genes annotated directly (1):
- opa1 (OPA1 mitochondrial dynamin like GTPase): involved in, ISS
